Organism: Saccharomyces cerevisiae S288C
Source: Alliance of Genome Resources disease annotations
Evidence codes: IEA electronic annotation

Associated genes (1):
- ADO1: implicated via orthology, IEA based on ADK (Hsa)

Disease: hypermethioninemia due to adenosine kinase deficiency
A hypermethioninemia characterized by autosomal recessive inheritance of developmental delay, early-onset seizures, mild dysmorphic features, and characteristic biochemical anomalies, including persistent hypermethioninemia that has material basis in homozygous mutation in the ADK gene on chromosome 10q22.
Identifier: DOID:0111038
Synonyms: ADENOSINE KINASE DEFICIENCY; ADK hypermethioninemia; ADK-related condition; autosomal recessive mental retardation 8; hypermethioninemia encephalopathy due to adenosine kinase deficiency; hypermethioninemia encephalopathy due to ADK deficiency
Parent terms: is a hypermethioninemia; is a intellectual disability; is a visual epilepsy; is a Developmental Disabilities
